GS-9901
Homo sapiens, Probes & Drugs

Targets (5):
- PIK3CD (phosphatidylinositol-4,5-bisphosphate 3-kinase catalytic subunit delta): biochemical pActivity 9.0
- PIK3CG (phosphatidylinositol-4,5-bisphosphate 3-kinase catalytic subunit gamma): biochemical pActivity 6.39
- PIK3R1 (phosphoinositide-3-kinase regulatory subunit 1): biochemical pActivity 7.0
- PIK3CB (phosphatidylinositol-4,5-bisphosphate 3-kinase catalytic subunit beta): biochemical pActivity 7.0
- PIK3CA (phosphatidylinositol-4,5-bisphosphate 3-kinase catalytic subunit alpha): biochemical pActivity 5.93
